microRNA set: HMX1
Species: Homo sapiens
Database: miEAA, miRTarBase mature

microRNAs (27):
hsa-miR-1180-5p, hsa-miR-1343-5p, hsa-miR-204-5p, hsa-miR-211-5p, hsa-miR-3141, hsa-miR-3195, hsa-miR-363-5p, hsa-miR-3649, hsa-miR-3690, hsa-miR-4254, hsa-miR-4268, hsa-miR-4448, hsa-miR-4779, hsa-miR-6745, hsa-miR-6772-3p, hsa-miR-6777-5p, hsa-miR-6827-5p, hsa-miR-6880-5p, hsa-miR-6889-5p, hsa-miR-6894-5p, hsa-miR-711, hsa-miR-7114-3p, hsa-miR-7154-3p, hsa-miR-765, hsa-miR-766-5p,
hsa-miR-7847-3p, hsa-miR-939-5p
